GO term: superoxide-generating NAD(P)H oxidase activity
Species: Arabidopsis thaliana
Database: Gene Ontology annotations
Description: Catalysis of the reaction: NAD(P)H + O2 = NAD(P)H + O2-.
Identifier: GO:0016175
Parent terms: is a oxidoreductase activity, acting on NAD(P)H, oxygen as acceptor
Child terms with annotated genes: superoxide-generating NADPH oxidase activity (6)
Aspect: molecular function
Evidence codes: IEA electronic annotation

Genes annotated directly (1):
- AT5G60010 (ferric reductase-like transmembrane component family protein): enables, IEA

Further genes annotated to more specific terms (6):
- AOX1A (alternative oxidase 1A)
- AOX1B (alternative oxidase 1B)
- AOX1C (alternative oxidase 1C)
- AOX1D (alternative oxidase 1D)
- AOX2 (alternative oxidase 2)
- IM (Alternative oxidase family protein)
